GO term: fatty acyl-CoA hydrolase activity
Species: Pseudomonas aeruginosa PAO1
Database: Gene Ontology annotations
Description: Catalysis of the reaction: a fatty acyl-CoA + H2O = a fatty acid + CoA + H+.
Identifier: GO:0047617
Synonyms: acyl-CoA thioesterase activity; acyl-CoA thiolesterase activity
Parent terms: is a acyl-CoA hydrolase activity
Child terms with annotated genes: long-chain fatty acyl-CoA hydrolase activity (5); short-chain fatty acyl-CoA hydrolase activity (1)
Aspect: molecular function
Evidence codes: IBA biological aspect of ancestor; IEA electronic annotation

Genes annotated directly (1):
- PA5246 (hypothetical protein): enables, IEA

Genes annotated directly: enables, IBA (7):
PA5329, PA5185, PA0988, PA0968, cdhB, PA3130, PA2801

Genes annotated directly: enables, IEA; IBA (4):
- PA0474 (esterase)
- PA2871 (hypothetical protein)
- PA3971 (hypothetical protein)
- tesB (acyl-CoA thioesterase II)

Further genes annotated to more specific terms (6):
- PA0744 (enoyl-CoA hydratase)
- PA3741 (acyl-CoA thioesterase)
- PA2693 (acyl-CoA thioesterase)
- PA0449 (acyl-CoA thioesterase)
- PA5519 (acyl-CoA thioesterase)
- PA5371 (acyl-CoA thioesterase)
